# small ribosomal subunit

Organism: Macaca mulatta
Source: Gene Ontology annotations
Aspect: cellular component
Evidence codes: IBA biological aspect of ancestor; IEA electronic annotation

The smaller of the two subunits of a ribosome.

Genes annotated directly (3):
- A0A5F8APW3: part of, IBA
- RPS18 (ribosomal protein S18): part of, IBA
- LOC106998255 (small ribosomal subunit protein uS13 pseudogene): part of, IBA

Genes annotated directly: part of, IEA (19):
A0A5F7ZJ57, A0A5F7ZP71, A0A5F8A012, DAP3, F6QKX9, F7CL83, F7HF18, MRPS12, MRPS2, RPS15, RPS2, RPS20, RPS23, RPS29, RPS3, RPS4X, RPS5, RPS9, RPSA

Further genes annotated to more specific terms (68):
- A0A1D5QMI1
- A0A1D5QNX0
- A0A5F7ZHN2
- A0A5F7ZPG1
- A0A5F7ZU82
- A0A5F8A474
- A0A5F8AD93
- A0A5F8AF04
- A0A5F8AT36
- ARL6IP1 (ARL6 interacting reticulophagy regulator 1)
- DDX3X (DEAD-box helicase 3 X-linked)
- DHX29 (DExH-box helicase 29)
- F6UCW2
- F7A4F5
- F7FNK7
- F7FQS5
- F7GUF9
- FAU (FAU ubiquitin like and ribosomal protein S30 fusion)
- LARP4 (La ribonucleoprotein 4)
- LOC106999718 (small ribosomal subunit protein eS26 pseudogene)
- LOC694067 (small ribosomal subunit protein eS4, X isoform-like)
- LOC695218 (small ribosomal subunit protein eS25)
- LOC702514 (small ribosomal subunit protein eS4, X isoform-like)
- LOC703455 (small ribosomal subunit protein eS1)
- LOC706087 (small ribosomal subunit protein eS12)
- LOC706532 (small ribosomal subunit protein uS17 pseudogene)
- LOC711318
- LOC712267 (small ribosomal subunit protein eS27-like)
- MRPL42 (mitochondrial ribosomal protein L42)
- MRPS10 (mitochondrial ribosomal protein S10)
- MRPS11 (mitochondrial ribosomal protein S11)
- MRPS14 (mitochondrial ribosomal protein S14)
- MRPS15 (mitochondrial ribosomal protein S15)
- MRPS16 (mitochondrial ribosomal protein S16)
- MRPS17 (mitochondrial ribosomal protein S17)
- MRPS18A (mitochondrial ribosomal protein S18A)
- MRPS18B (mitochondrial ribosomal protein S18B)
- MRPS18C (mitochondrial ribosomal protein S18C)
- MRPS21 (mitochondrial ribosomal protein S21)
- MRPS22 (mitochondrial ribosomal protein S22)
- MRPS25 (mitochondrial ribosomal protein S25)
- MRPS26 (mitochondrial ribosomal protein S26)
- MRPS27 (mitochondrial ribosomal protein S27)
- MRPS28 (mitochondrial ribosomal protein S28)
- MRPS31 (mitochondrial ribosomal protein S31)
- MRPS34 (mitochondrial ribosomal protein S34)
- MRPS35 (mitochondrial ribosomal protein S35)
- MRPS5 (mitochondrial ribosomal protein S5)
- MRPS6 (mitochondrial ribosomal protein S6)
- MRPS7 (mitochondrial ribosomal protein S7)
- MRPS9 (mitochondrial ribosomal protein S9)
- RPS11 (ribosomal protein S11)
- RPS13 (ribosomal protein S13)
- RPS14 (ribosomal protein S14)
- RPS15A (ribosomal protein S15a)
- RPS16 (ribosomal protein S16)
- RPS19 (ribosomal protein S19)
- RPS21 (ribosomal protein S21)
- RPS24 (ribosomal protein S24)
- RPS25 (ribosomal protein S25)
- RPS27 (ribosomal protein S27)
- RPS27L (ribosomal protein S27 like)
- RPS28 (ribosomal protein S28)
- RPS4Y1 (ribosomal protein S4 Y-linked 1)
- RPS4Y2 (ribosomal protein S4, Y-linked 2)
- RPS7 (ribosomal protein S7)
- RPS8 (ribosomal protein S8)
- ZNF514 (zinc finger protein 514)

Identifier: GO:0015935
Synonyms: ribosomal small subunit
Parent terms: is a ribosomal subunit
Child terms with annotated genes: organellar small ribosomal subunit (27); cytosolic small ribosomal subunit (60)
